Organism: Canis lupus familiaris
Source: Gene Ontology annotations
Aspect: molecular function
Evidence codes: IEA electronic annotation

Genes annotated directly (1):
- UBLCP1 (ubiquitin like domain containing CTD phosphatase 1): enables, IEA

GO term: proteasome regulatory particle binding
Binding to a proteasome regulatory particle.
Identifier: GO:1904855
Synonyms: PA700-dependent proteasome activator binding
Parent terms: is a protein-containing complex binding
